TBP (TATA-box binding protein)
Homo sapiens, ChEA3 tissue library, other lower GI

Content: genes co-expressed with the factor in samples of this tissue

Co-expressed genes (300):
TMSB4XP2, AGBL3, INHA, RP11-49C9.2, DYNC1I1, PEX7, HOMEZ, CAMP, LANCL3, GPATCH1, AC013262.1, RPF2, METAP1, DEPDC4, AC136289.1, KRT8P1, MTCO3P21, OR7C1, RP11-248E9.7, NMRK1, PCDHB1, RWDD3, GCNA, HEY2, LRRC26,
PCDHA5, ZSCAN9, RP11-288E14.2, PSMC1P2, TRMT10A, RP11-2H8.3, TRAPPC2B, RBM43, PDLIM1P4, AC145212.2, CAPZA3, APOOL, COA5, KRT18P3, GTF2IP23, HEY1, CFAP58, HNRNPA3P5, ABCD1P2, EIF4EP2, BCAP29, FKBP4P6, ALDH3B2, GAPDHP29, RP1-102E24.6,
SCGB1D2, FXYD4, RP11-729L2.2, ZSCAN16, RPS18P1, GTF3C6, MPP4, ATG14, GLRX2, KRT8P49, ILDR1, IGKV1D-42, WDR17, GNG11, HMGN3, RP11-460N20.4, RPL12P33, POP4, MRPS23, LKAAEAR1, ASB14, JMJD7, UQCC6, RP11-318A15.7, YWHAZP7,
OR5G3, RNASET2, RP11-758N13.3, MT1X, RP11-159H20.3, GLYATL3, GAPDHP28, RPL21P39, C18orf32, DUOXA1, ZNF750, ZNF114, OR7A17, MIX23, SCGB2A1, AC009299.5, KBTBD3, SPIN2A, VGLL1, MTND4P29, TMEM221, METTL18, RP11-1217F2.1, CAMKMT, SCGB1D4,
RP11-512M8.5, KRT18P47, CXCL17, C2orf76, HMGB1P29, TRIM75, GTF2H5, EXOC5P1, HSD17B7P2, AL358852.1, STAC, TPD52L1, ZNF749, ATP6V1H, DDX11L5, HMGB3, RP3-378P9.2, EIF3J, HOXB1, HES7, ANKRD7, CYP4F8, IL19, ATP6V1G1, MTND1P22,
SLC7A4, HOXA10-HOXA9, CCDC110, RNF183, PCED1B, RPL7P23, LYRM7, DUSP4, RP1-140J1.4, RP5-994D16.12, PRRG4, THOC7, CTD-2515H24.1, RP11-597D13.7, PIR, CNOT11, MRPS28, FREY1, SUPT20HL1, PREPL, SSC4D, ZCCHC10, IER3IP1, MT1F, HMGN1P24,
NME5, RP11-609L3.1, ZNF296, KIF3A, GAD1, AC009302.2, KCNJ14, CFAP418, POU5F1P5, ERLEC1, MT1E, SMIM30, TLR5, GPR143, MTIF3, UBE2D4, CHURC1, USP29, THAP1, PTMAP1, ANKRD13C-DT, VCF1, SLC25A38, BRAFP1, SLC25A48,
OCIAD2, HERC2P5, SVIP, YTHDC1, CNFN, THAP10, EVA1A, NKAPD1, PRR5-ARHGAP8, ZBTB9, POMP, ZNF208, AC104076.2, ABRACL, GAPDHP58, PSMD8P1, PTPMT1, STK32A, SMIM10L1, KLHL31, BARD1, HMGB1P16, IFT81, MTND6P22, UBE2N,
PAK1IP1, SLC35G6, RPS19P3, RPL29P22, SEC11C, ZBED11, ZNF582, ZNF321P, HOXB5, EIF3EP2, TMEM50B, DNAJC28, ACP6, ZNF625-ZNF20, FAIM, AASDH, ARSA, COA8, FRA10AC1, FNDC10, IFI27L1, CCN3, CFAP100, MEAF6, FARSB,
AP1S3, CHCHD4, POPDC3, GPR75, BLOC1S2, SNX24, RPL3P7, TIMCC, EBAG9, ATP2B2, NRN1, MCTS2, GNRH1, SCGB1D1, ZNF396, C18ORF21, SSBP1, COIL, PSME3IP1, PIGP, CRB3, AC138645.2, RP11-231P20.2, WFDC2, DPY19L2P3,
CSTF1, GGCT, CCDC159, METTL5, MIEN1, IMMP1L, HOXB7, ARL13B, RP11-546M4.1, RP11-133K1.1, IAH1, ZNF528, DRD2, DCXR, GUCY2D, CDH18, CRIPT, PEX11A, PMS2P10, TTC8, CBR3, MT-ND4L, COX17, RLIG1, TTF1,
ARL6IP6, ANKRD35, ZFP82, FAM177A1, ATP5MK, PPIG, REEP5, LIAS, CDK5RAP1, CTAGE15, SSB, CHRNE, LA16C-306E5.1, H4C12, ACTR3B, C1orf52, FOLR1, SPHK1, GRIN3B, RP11-701I24.1, GAR1, BNIP3, ZCCHC9, MPHOSPH6, SMNDC1
